Organism: Homo sapiens
Source: ChEA3 tissue library, skin
Content: genes co-expressed with the factor in samples of this tissue

Co-expressed genes (300):
TBL1XR1, CSNK1A1, SEC22B, C6orf62, STRN3, CACUL1, PTEN, CHP1, CAPZA1, PIP4K2A, DPYSL2, TSPYL1, SLC39A9, RAP2B, DNAJC3, SRSF6, TOR1AIP2, EIF2S3, BICC1, APOA2, EEF1A1P28, EEF1A1P14, ARID5B, CAGE1, LILRA2,
SAR1A, PPP1CB, CYP3A43, MIER1, PDS5B, AEBP2, HSP90AA6P, SPCS2P4, PAFAH1B2, SKP1, RO60, TMEM33, FNIP1, RP11-553P9.1, RPL7P18, EEF1A1P8, RP11-264F23.1, FTLP2, TMEM263, TLK1, LSM12, EEF1GP1, SLC25A5P1, CTTN, FAM114A1,
SLC30A7, RWDD2B, EEF1A1P27, SH2D6, FTLP3, AXL, RP11-113D6.10, UBE4A, RP11-362F19.2, ZFX, FTL, GAPDHP64, NUDT19, CD44, CALM2, RP11-439L8.2, MEIS1, MORF4L1, RP11-288E14.2, RPL3P1, AC018738.2, RPL7P6, IAH1, TWSG1, RPL7P59,
SLC35A1, RP11-64K7.1, RGS13, FKBP1C, RPL15P18, SIGLEC11, DMBT1L1, MLLT3, KBTBD12, DCUN1D1, AC006386.1, AC012005.1, RP11-9D8.1, EIF4EP2, RP11-665C16.9, SEPTIN7, RP11-203I2.2, ANXA2P2, PPP3CA, TMSB4XP4, TOB1, RPS16P9, MISO1, RP11-778D9.4, RP11-483G21.3,
TMEM41B, ARF6, MOB1A, DUSP11, GOLGA6L22, PRDX3, RAET1K, RP11-611O2.3, MAPK1IP1L, ACTG1P11, ACTG1P2, RP11-229P13.2, CTC-487M23.8, RP11-353H3.1, GAPDHP72, CFAP300, SUGT1, MED28P4, SLC22A11, EEF1A1P22, RPS23P2, RP11-566K19.12, EEF1A1P38, RPL19P18, RAP2C,
RPL7P47, NDUFV2P1, MDS2, DCUN1D4, EEF1A1P26, PHACTR2, ERGIC2, COMMD10, RP11-169K16.8, AK6, RP11-111F16.2, EEF1A1P36, TAS2R4, WASHC3, TXNDC9, SMU1, DDAH1, GAPDHP38, SSR1, RPL21P7, RPL7P10, SDCBP, AC005176.2, ANXA2P3, EEF1A1P25,
NBPF17P, AC063976.7, RPL3P3, PPP6R3, ZFP30, STRC, SUGT1P3, AP000436.4, ANXA2P1, MTND4P30, CSTL1, RP11-809N15.3, TXNL1, ACOXL, BCL2L15, RP11-253E3.1, PYHIN5P, LYL1, COMMD8, HSPA8P1, RP11-85G20.2, TSPYL5, TTC39C, RP11-134K1.2, CNEP1R1,
RP11-49K24.6, CMC1, SCN11A, ITCH, NPM1P51, CTD-2063L20.1, KCNC2, AOX2P, CAPZA2, ZNF451, LAP3P2, FTLP5, ETNK1, CTC-543D15.1, RAB33B, VSIG1, IYD, PRXL2C, PDXDC2P, RP11-100N21.1, ARHGDIG, SVOP, MTPAP, SEC31A, OSTC,
SCN3B, TVP23C, TVP23B, ZBED11, FRRS1L, RP11-330L19.2, SKIL, RP11-281J9.1, TRMT61B, GLRXP3, PSME2P2, RP11-33B1.1, LDHBP2, FTLP1, MARCKS, POGLUT1, IFT52, EEF1A1P30, MIDEAS, ZFR2, CHURC1-FNTB, RP11-247I13.3, PHKG1, RPL23AP87, CYP4V2,
PCDHGA8, URGCP-MRPS24, MPIG6B, RP11-278L15.6, SRPRB, RPSAP53, SERPINA10, AC110926.4, LINC03042, STAT2, MTND5P28, MKRN9P, PSMA2, ARL17B, RPL3P8, ASF1A, KATNBL1, TXLNA, SPDYA, ZDHHC8BP, C14orf39, AC006445.7, MRPL32, LIN7C, TMEM126A,
EEF1A1P19, AC079834.1, FUT6, AP000349.1, AP000349.2, MORF4L2, EEF1A1P29, OTOA, EEF1A1P9, CHURC1, RP11-208P4.1, ARSG, ZNF516, LACTB2, NPM1P33, PDE6C, CAMK2D, RBMS3, ATP5PB, ARL6, SOCS5P4, CCDC27, SLC39A11, MRPS10, GAPDHP70,
CCDC28B, RPL7P8, ATL3, DGKB, FFAR4, AQP6, ODR4, CCDC198, USP9YP3, VPS29, PIWIL3, NPM1P5, DNAJC19, CYP20A1, EIF1AY, RP4-725G10.3, TMEM60, RP11-234B24.6, GAPDHP21, NR1I3, PRELID3B, CCDC158, AC009414.1, AC083873.4, RP11-153I24.5

Transcription factor: ZNF518B (zinc finger protein 518B)
